Organism: Candidozyma auris
Source: Gene Ontology annotations
Aspect: molecular function
Evidence codes: IEA electronic annotation

Genes annotated directly (1):
- B9J08_004889: enables, IEA

GO term: urea transmembrane transporter activity
Enables the transfer of urea from one side of a membrane to the other. Urea is the water soluble compound H2N-CO-NH2.
Identifier: GO:0015204
Parent terms: is a transmembrane transporter activity
